protein-glutaryllysine deglutarylase activity
Candida albicans SC5314, Gene Ontology annotations

Catalysis of the reaction: N(6)-glutaryl-L-lysyl-[protein] + NAD+ + H2O = 2''-O-glutaryl-ADP-D-ribose + nicotinamide + L-lysyl-[protein].

Identifier: GO:0061697
Parent terms: is a NAD-dependent protein lysine deacylase activity
Aspect: molecular function
Evidence codes: IBA biological aspect of ancestor

Genes annotated directly (1):
- CAALFM_C102740CA (uncharacterized protein): enables, IBA
